Organism: Macaca mulatta
Source: Gene Ontology annotations
Aspect: biological process
Evidence codes: IBA biological aspect of ancestor; IEA electronic annotation; ISS sequence or structural similarity

Genes annotated directly (6):
- DNAJA4 (DnaJ heat shock protein family (Hsp40) member A4): involved in, IBA
- CLPB (ClpB family mitochondrial disaggregase): involved in, IBA; IEA
- DNAJA2 (DnaJ heat shock protein family (Hsp40) member A2): involved in, IBA
- IL1A (interleukin 1 alpha): involved in, IEA; ISS
- HSP90AB1 (heat shock protein 90 alpha family class B member 1): involved in, IEA; IBA
- HSP90AA1 (heat shock protein 90 alpha family class A member 1): involved in, IBA; IEA

Genes annotated directly: involved in, IEA (18):
ANO1, BAG3, DHX36, DNAJB1, FGF1, HIKESHI, HMOX1, HSF1, HTRA2, IER5, PRKACA, SLU7, TCIM, TPR, TRPV1, TRPV4, VCP, YWHAE

Further genes annotated to more specific terms (5):
- LOC720054 (heat shock 70 kDa protein 1A)
- HSBP1L1 (heat shock factor binding protein 1 like 1)
- RBBP7 (RB binding protein 7, chromatin remodeling factor)
- HSBP1 (heat shock factor binding protein 1)
- NUP160 (nucleoporin 160)

GO term: cellular response to heat
Any process that results in a change in state or activity of a cell (in terms of movement, secretion, enzyme production, gene expression, etc.) as a result of a heat stimulus, a temperature stimulus above the optimal temperature for that organism.
Identifier: GO:0034605
Synonyms: cellular response to heat stress
Parent terms: is a response to heat; is a cellular response to stress
Child terms with annotated genes: mRNA export from nucleus in response to heat stress (2); cellular heat acclimation (4)
